CPSF6
Homo sapiens, Harmonizome dataset NURSA Protein-Protein Interactions

cleavage and polyadenylation specific factor 6, 68kDa. The protein encoded by this gene is one subunit of a cleavage factor required for 3' RNA cleavage and polyadenylation processing. The interaction of the protein with the RNA is one of the earliest steps in the assembly of the 3' end processing complex and facilitates the recruitment of other processing factors. The cleavage factor complex is composed of four polypeptides. This gene encodes the 68kD subunit. It has a domain organization reminiscent of spliceosomal proteins. [provided by RefSeq, Jul 2008] (NCBI Entrez Gene Database, 11052)

Link: http://www.ncbi.nlm.nih.gov/gene/11052
Set type: interacting protein
Association: protein-protein associations by co-occurrence of proteins in complexes recovered using IP-MS
Measurement: protein complex by immuno-precipitation followed by mass spectrometry

Genes (4):
NUDT21, P3H1, CPSF7, ITGAM
